Organism: Macaca mulatta
Source: Gene Ontology annotations
Aspect: biological process
Evidence codes: IEA electronic annotation

Genes annotated directly (1):
- VCL (vinculin): involved in, IEA

Further genes annotated to more specific terms (1):
- DSG3 (desmoglein 3)

GO term: regulation of protein localization to adherens junction
Any process that modulates the frequency, rate or extent of protein localization to adherens junction. An adherens junction is a cell-cell junction composed of the epithelial cadherin-catenin complex at which the cytoplasmic face of the plasma membrane is attached to actin filaments.
Identifier: GO:1904702
Synonyms: regulation of protein localisation in cell-cell adherens junction; regulation of protein localisation to cell-cell adherens junction; regulation of protein localization in cell-cell adherens junction
Parent terms: is a regulation of protein localization to cell-cell junction
Regulates: regulates protein localization to adherens junction
Child terms with annotated genes: positive regulation of protein localization to adherens junction (1)
